Organism: Xenopus laevis
Source: Gene Ontology annotations
Aspect: molecular function
Evidence codes: IEA electronic annotation

Genes annotated directly: enables, IEA (17):
- blmh.L (bleomycin hydrolase L homeolog)
- blmh.S (bleomycin hydrolase S homeolog)
- dnpep.L
- dnpep.S
- erap1.L
- lap3.L
- lnpep.L
- lnpep.S
- npepps.L
- npepps.S
- rnpep.L
- rnpep.S
- trhde.L (thyrotropin releasing hormone degrading enzyme L homeolog)
- trhde.S (thyrotropin releasing hormone degrading enzyme S homeolog)
- xpnpep1.L
- xpnpep2.L
- xpnpep3.L

Further genes annotated to more specific terms (14):
anpep.L, aopep.L, enpep.L, enpep.S, lta4h.L, metap1.L, metap1.S, metap1d.L, metap2.L, metap2.S, npepl1.L, npepl1.S, pepd.L, pepd.S

GO term: aminopeptidase activity
Catalysis of the hydrolysis of a single N-terminal amino acid residue from a polypeptide chain.
Identifier: GO:0004177
Parent terms: is a exopeptidase activity
Child terms with annotated genes: glutamyl aminopeptidase activity (2); initiator methionyl aminopeptidase activity (5); alanyl aminopeptidase activity (3); tripeptide aminopeptidase activity (1); cysteine-type aminopeptidase activity (2); metalloaminopeptidase activity (17)
